M14.78
Homo sapiens, BloodGen3 blood transcription modules

Module aggregate: A3
Method: co-expression across 16 blood transcriptome conditions

Genes (15):
- PANK4 (pantothenate kinase 4 (inactive))
- DHX38 (DEAH-box helicase 38)
- CBY1 (chibby 1, beta catenin antagonist)
- BIVM (basic, immunoglobulin-like variable motif containing)
- RDX (radixin)
- TBCK (TBC1 domain containing kinase)
- CSRNP2 (cysteine and serine rich nuclear protein 2)
- USP6NL (USP6 N-terminal like)
- POLR3B (RNA polymerase III subunit B)
- METTL4 (methyltransferase 4, N6-adenosine)
- ZBTB21 (zinc finger and BTB domain containing 21)
- ZBED4 (zinc finger BED-type containing 4)
- BAG5 (BAG cochaperone 5)
- ATP6V1E2 (ATPase H+ transporting V1 subunit E2)
- KIFBP (kinesin family binding protein)
